Cell type: Tumor-reactive T cell, Skin, Melanoma
Species: Homo sapiens
Database: CellMarker 2.0
Papers: Low and variable tumor reactivity of the intratumoral TCR repertoire in human cancers. Nature medicine 2019 (PMID 30510250)
Tissue: Skin
Condition: Melanoma

Marker genes (2):
- PDCD1 (programmed cell death 1): reported as PD-1; experiment (PMID 30510250)
- TNFRSF9 (TNF receptor superfamily member 9): reported as CD137; experiment (PMID 30510250)
